Disease: MYT1L-related developmental delay-intellectual disability-obesity syndrome
Species: Homo sapiens
Database: Orphanet rare diseases and associated genes
Description: A rare neurodevelopmental syndrome characterized by global developmental delay, intellectual disability of varying severity or learning difficulties (e.g. dysphasia, dyspraxia, dyscalculia, dysgraphia) and behavioral disorders (stereotypies, autism spectrum disorder, impulsiveness or intolerance to frustration, self or hetero aggression). Additional clinical features include weight disorders (overweight/obesity) and eating behaviour disorders (including hyperphagia, tachyphagia, obsessive food compulsions), non-specific magnetic resonance imaging (brain MRI) abnormalities, ophthalmologic abnormalities, epilepsy, sleep disorders and non-specific dysmorphism. Endocrine abnormalities are rarely associated.
Identifier: ORPHA:647799
Parent terms: is a Syndromic obesity; is a Rare syndromic intellectual disability without multiple congenital anomalies/dysmorphic syndrome; is a Rare neurologic disease with psychiatric involvement

Associated genes (1):
- MYT1L (myelin transcription factor 1 like): disease-causing germline mutation(s) (loss of function), PMID:34748075
